Organism: Homo sapiens
Source: miEAA, NPInter precursor

microRNAs (3):
hsa-mir-320a hsa-mir-181c hsa-mir-181d

microRNA set: LAMA5
